Organism: Homo sapiens
Source: DisGeNET, all sources
Class: Disease or Syndrome

Score 0.3 or more (17):
ACTA2 RNF213 BRCC3 ELN HLA-DRB1 HLA-DQB1 JAG1 ABCC6 ATP7A GLA HLA-B NF1 PCNT HTRA1 SAMHD1 MYMY1 SLC2A10

Score 0.1 to 0.3 (18):
MTHFR, MYRF, LRP1, PLOD1, TCN2, TSC22D2, MAGI2, CFDP1, RAPGEF4, DOCK9, FBXO25, SMPDL3B, NLN, RPTOR, CARD14, SBF2, JAZF1, RNF213-AS1

Score below 0.1, mostly text-mined (82):
EMD, GCY, VEGFA, TGFB1, ACTB, ASL, DSC3, GUCY1A1, MMD, CAV1, MMP3, MMP9, TIMP2, ANGPT2, APOE, CASP3, CBL, IL10, KDR, PDGFRB, ALDH1A2, CEBPZ, MMS, BMPR2, BRCA1,
CD40, CLU, CCR5, CRABP1, CSF2, DFFA, EPO, FLG, GJA1, CFH, HGF, HLA-A, HP, IL1B, CXCL8, LAMC2, RPSA, MMP2, MYLK, NOS3, CNOT3, PENK, SERPINA1, PKD1, PTPN11,
CCL2, CCL5, CXCL5, SIX3, SLC25A1, SPTAN1, STAT3, TGIF1, THBD, TIMP1, TIMP4, SHOC2, APLN, SGCE, CRLF1, CD163, USP15, IRAG1, CXCR6, OGFR, ECD, FLVCR1, DYM, SETD5, DYNC2H1,
OBSCN, MTFMT, GEN1, MIRLET7C, CCER2, CMC4, MIR6722

Disease: Moyamoya Disease
UMLS: C0026654
